transcription elongation by RNA polymerase I
Dictyostelium discoideum, Gene Ontology annotations

The extension of an RNA molecule after transcription initiation and promoter clearance at an RNA polymerase I specific promoter by the addition of ribonucleotides catalyzed by RNA polymerase I.

Identifier: GO:0006362
Synonyms: RNA elongation from Pol I promoter; transcription elongation from RNA polymerase I promoter
Parent terms: is a DNA-templated transcription elongation; part of transcription by RNA polymerase I
Aspect: biological process
Evidence codes: IBA biological aspect of ancestor

Genes annotated directly: involved in, IBA (5):
- rpa2 (RNA polymerase I, second largest subunit)
- rpa43 (RNA polymerase I subunit)
- rpa49 (hypothetical protein)
- rpb5 (RNA polymerase I core subunit)
- rpc19 (hypothetical protein)
